normal growth on mercaptoethanol
Schizosaccharomyces pombe, PomBase single-locus phenotype annotations

A phenotype in which vegetative cell population growth is normal (i.e. indistinguishable from wild type) in a medium containing mercaptoethanol.

Identifier: FYPO:0000958
Synonyms: normal cell population growth in presence of mercaptoethanol; normal cell population growth on 2-sulfanylethanol; normal cell population growth on mercaptoethanol; normal vegetative cell population growth on mercaptoethanol
Parent terms: is a normal vegetative cell population growth

Genes whose perturbation gives this phenotype (1):
- san1 (RING finger protein): san1delta (deletion, cell growth assay) PMID:21324894
